# negative regulation of protein localization to chromatin

Organism: Homo sapiens
Source: Gene Ontology annotations
Aspect: biological process
Evidence codes: IDA direct assay; IEA electronic annotation; ISS sequence or structural similarity

Any process that stops, prevents, or reduces the frequency, rate or extent of protein localization to chromatin.

Genes annotated directly (11):
- AURKB (aurora kinase B): involved in, IDA PMID:21511733
- CDK2 (cyclin dependent kinase 2): involved in, IDA (part of regulation of heterochromatin organization) PMID:24728993
- CDK9 (cyclin dependent kinase 9): involved in, IDA (part of positive regulation of transcription elongation by RNA polymerase II) PMID:14701750
- JAK2 (Janus kinase 2): involved in, IDA PMID:19783980
- LNCPRESS1 (lncRNA p53 regulated and ESC associated 1): involved in, IDA (part of positive regulation of stem cell population maintenance) PMID:27912097
- PIAS4 (protein inhibitor of activated STAT 4): involved in, IDA PMID:35013556
- PRKACA (protein kinase cAMP-activated catalytic subunit alpha): involved in, IDA PMID:21852232; IDA PMID:22837395
- RNF4 (ring finger protein 4): involved in, IDA PMID:35013556
- SIRT6 (sirtuin 6): involved in, IDA (part of positive regulation of stem cell population maintenance) PMID:27912097
- SPI1 (Spi-1 proto-oncogene): involved in, ISS; IEA
- VCP (valosin containing protein): involved in, IDA PMID:35013556

Identifier: GO:0120186
Synonyms: negative regulation of protein localisation to chromatin
Parent terms: is a negative regulation of protein localization; is a regulation of protein localization to chromatin
Regulates: negatively regulates protein localization to chromatin
